# DNA/RNA helicase activity

Organism: Mus musculus
Source: Gene Ontology annotations
Aspect: molecular function
Evidence codes: IBA biological aspect of ancestor; IEA electronic annotation; ISO sequence orthology; ISS sequence or structural similarity

Unwinding of a DNA/RNA duplex, i.e. a double helix in which a strand of DNA pairs with a complementary strand of RNA, driven by ATP hydrolysis.

Genes annotated directly (4):
- Setx (senataxin): enables, ISS; IEA; ISO
- Rad54l2 (RAD54 like 2 (S. cerevisiae)): enables, ISO
- Ddx1 (DEAD box helicase 1): enables, ISS; IEA; ISO
- G3bp1 (G3BP stress granule assembly factor 1): enables, IBA; IEA; ISO

Further genes annotated to more specific terms (3):
Dhx9, Pif1, Upf1

Identifier: GO:0033677
Synonyms: ATP-dependent DNA/RNA helicase activity
Parent terms: is a helicase activity; is a ATP-dependent activity, acting on DNA; is a ATP-dependent activity, acting on RNA; is a catalytic activity, acting on RNA
Child terms with annotated genes: 5'-3' DNA/RNA helicase activity (3); 3'-5' DNA/RNA helicase activity (1)
